Organism: Homo sapiens
Source: miEAA, MNDR precursor

microRNAs (3):
hsa-mir-197, hsa-mir-122, hsa-mir-106a

microRNA set: Hepatitis viral human
